Disease: Precursor B-cell lymphoblastic leukemia
Species: Homo sapiens
Database: DisGeNET, all sources
UMLS: C1292769
Class: Neoplastic Process

Score 0.3 or more (21):
- ABL1 (ABL proto-oncogene 1, non-receptor tyrosine kinase)
- BCR (BCR activator of RhoGEF and GTPase)
- RUNX1 (RUNX family transcription factor 1)
- CDKN2A (cyclin dependent kinase inhibitor 2A)
- ETV6 (ETS variant transcription factor 6)
- IGH (immunoglobulin heavy locus)
- KMT2A (lysine methyltransferase 2A)
- PAX5 (paired box 5)
- PBX1 (PBX homeobox 1)
- TP53 (tumor protein p53)
- IKZF1 (IKAROS family zinc finger 1)
- HLF (HLF transcription factor, PAR bZIP family member)
- TCF3 (transcription factor 3)
- FLT3 (fms related receptor tyrosine kinase 3)
- AFF1 (ALF transcription elongation factor 1)
- FOXP1 (forkhead box P1)
- GATA3 (GATA binding protein 3)
- HLA-C (major histocompatibility complex, class I, C)
- PDGFRA (platelet derived growth factor receptor alpha)
- PIP4K2A (phosphatidylinositol-5-phosphate 4-kinase type 2 alpha)
- AUTS2 (activator of transcription and developmental regulator AUTS2)

Score 0.1 to 0.3 (17):
ARR3, BCL2, CASR, CD19, CD22, CRP, CXADR, JAK2, MME, MYC, PRKAR1A, SPG7, TRBV20OR9-2, NR1I3, TRIM13, CRLF2, CXADRP1

Score below 0.1, mostly text-mined (440):
BTK, CD6, CD34, NAMPT, IL3, BLNK, IL7, CDR3, MS4A1, IL7R, PIK3CD, RAG1, KRT20, AKT1, CD33, FUT4, NR3C1, HOXA@, IL3RA, ROR1, PIK3CA, PIK3CB, PIK3CG, PTEN, ZAP70,
AICDA, LINC02605, ANPEP, BCL6, OPN1SW, CDKN2B, CES1, CCR7, EVPL, EZH2, LMO2, MPO, NRAS, TRG, TRGC1, TNF, TNNI3, VPREB1, FGF23, IGHV3OR16-7, IGHV3-69-1, RTEL1, SALL4, RCSD1, ZNF384,
P2RY8, MIR155, TARP, LOC102723407, LOC102724971, ADM, BRCA2, BTG1, CD247, CD28, CD38, CD44, CDK4, CEBPE, CHD4, CCR6, CSF1R, CCN2, ATN1, EBF1, ELN, EP300, FAT1, HLA-DPB1, IL2,
CXCL8, INSR, LAIR1, MYCN, NOTCH3, NPPB, PDGFRB, ABCB1, PIM1, MAP2K7, PSMB6, PTPN11, PTPRC, SOAT1, STAT5A, STAT5B, TAC1, TRD, VEGFA, WT1, YY1, SCG2, PTP4A2, IL18R1, ADIPOQ,
GDF15, EBI3, MAPRE1, TBC1D9, DLL1, TRDJ1, TRDD3, TRDC, AHI1, DIABLO, DNER, LOC390714, DUX4, ALL1, LOC105379528, H3P10, PARP1, ALK, ALOX5, ANG, ANXA2, ASIP, ASPA, ATM, ATR,
AXL, BAX, BCL9, BID, BLM, CXCR5, BRCA1, BST1, BST2, KLF5, C3, CALR, CASP8, CCK, CD27, CD80, CD86, CD47, CD70, CD79A, CD79B, CD81, CDC34, CDK2, CDK6,
CDKN1B, CDR1, CD52, CDX2, CEBPA, CFTR, CMD1B, CRY1, CSF2, CSF2RA, CSRP2, CTSD, CYP1A1, ACE, DHFR, DNMT3A, ARID3A, DUSP8, EGR4, EIF4G2, CTTN, EPOR, MECOM, F2R, FANCD2,
FCER2, FCGRT, FCN2, FGFR1, FGFR3, FHIT, FOXM1, FLT3LG, FPGS, MTOR, GH1, GHRH, GNA15, GRIA1, GRIK2, GSTM1, GSTT1, HDAC1, HIF1A, HLA-A, HLA-DQB1, HMGB1, HMGN1, HMOX1, HOXA10,
HOXA11, HOXB@, HOXB1, HOXB2, HOXB3, HOXB4, HOXB5, HOXB6, HOXB7, HOXB8, HOXB9, HP, HSP90AA1, ICAM1, IFNA1, IFNA13, IFNG, IGFBP7, IGHM, JCHAIN, IGL, IGLL1, IL2RA, IL2RG, IL4,
IL6, IL10, IL15, CXCL10, INPP5D, IRF4, ISG20, ITGAM, ITGB2, JAK3, KRAS, AFF3, LAG3, LAMC2, LCN2, LCP2, LGALS3, LIG4, LMNA, LTA4H, LYZ, SMAD3, SMAD7, MBL2, MDK,
MDM2, MEF2D, MMP1, MOS, CD200, MPL, MTHFR, MTTP, CEACAM6, NCAM1, NOTCH4, NPPC, NT5E, SERPINE1, PRKN, PBX3, PCM1, PLA2G4A, PLAT, PLK1, POU2AF1, POU2F2, PPARG, LGMN, PSEN1,
PSMD2, PTH, PTN, PTX3, RAB5C, RAP1A, REN, RFC1, RPE65, CCL19, CXCL12, SET, SFPQ, SLC19A1, SLC22A2, SNAP25, SNX2, SPN, SRC, SS18, SYK, TACR1, TRA, TRB, TERF2,
TFRC, THY1, TIMP1, TLR4, TNFRSF1A, TP73, TPBG, TXN, UVRAG, VCP, XRCC4, PTP4A1, LAPTM5, USP9X, FZD9, CNTNAP1, GAS7, KMO, TP63, BECN1, NRP1, HDAC3, NR1I2, PHOX2B, COX7A2L,
AURKB, MTA2, NOG, KLF4, LONP1, KL, DDX23, GSTO1, ATG5, TBPL1, HERPUD1, HDAC9, HDAC4, MTSS1, TELO2, BCL2L11, SH2B3, ABCB6, RAD50, ABCC4, PRMT5, CFDP1, MERTK, CXCL13, MRPL28,
IGF2BP1, IGF2BP3, SUB1, CKAP4, MAPRE2, IMMT, PIM2, PTP4A3, SNRNP200, PEG10, ATP11A, WWC1, PRAME, SSBP2, ZNF521, AFF4, RABGEF1, IGHV5-78, TRBV16, TRBV7-9, TRBC1, NXT1, UHRF1, A1CF, ERVW-1,
GEMIN4, LEF1, FZR1, WNT16, ETV7, IL23A, RASD1, STYXL1, BCL11A, TERF2IP, FBLIM1, BANK1, CISD1, ANKS1B, GOPC, AHRR, CHD8, DCLRE1C, PLEKHG2, IRX3, SLC52A2, MUL1, TBL1XR1, BAALC, PGAP1,
ASRGL1, DOCK8, MXD3, ARHGAP24, ROPN1L, ARID5B, PHF6, MAML2, TSLP, DBA2, TNFRSF13C, GSTO2, TMEM132D, SLCO6A1, PWAR1, PDIK1L, BTLA, CBLL2, RASSF6, ASPM, ATP11C, BLACE, GSTK1, ASPG, HES5,
CASC15, MIR125B1, MIR203A, MIR21, MIR320A, MIR17HG, MIR326, MIR196B, RASSF10, MIR568, MIR1204, CDK6-AS1, LARP1BP2, RNU6-392P, H3P9
